Organism: Homo sapiens
Source: Enrichr library Rummagene signatures
Set type: gene sets mined from supplementary tables of open-access papers
Resource: https://rummagene.com/

Labelled up (1566):
A2M, ABCA6, ABCA8, ABCA9, ABCB1, ABCB4, ABCC9, ABCG2, ABCG4, ABI3, ABLIM3, ABTB1, ACAN, ACAP1, ACKR3, ACKR5, ACSM5, ACTA2, ACTN1, ACVRL1, ADAM19, ADAM23, ADAMTS1, ADAMTS12, ADAMTS14,
ADAMTS16, ADAMTS2, ADAMTS4, ADAMTS5, ADAMTS8, ADAMTS9, ADAMTSL1, ADAMTSL2, ADAMTSL3, ADAP2, ADARB1, ADCY4, ADCY5, ADCY9, ADCYAP1, ADD1, ADGRA2, ADGRB3, ADGRD1, ADGRE2, ADGRE5, ADGRF5, ADGRL4, ADH1A, ADH1B,
ADH1C, ADORA2A, ADORA3, ADPRH, ADRA1A, ADRA1B, ADRA1D, ADRB2, AEBP1, AFAP1, AFAP1L1, AFAP1L2, AGPAT4, AJAP1, AKT3, ALDH1A2, ALOX5AP, ALPL, AMPH, ANGPT1, ANGPT2, ANGPT4, ANGPTL1, ANGPTL2, ANKRD34A,
ANKRD55, ANKRD65, ANO1, ANTXR2, ANXA6, AOAH, AOC3, AOX1, AP1M1, AP1S2, APBB1, APBB1IP, APBB2, APLNR, APOD, APOLD1, ARAP1, ARAP3, ARHGAP1, ARHGAP10, ARHGAP15, ARHGAP20, ARHGAP23, ARHGAP24, ARHGAP25,
ARHGAP30, ARHGAP31, ARHGAP4, ARHGAP6, ARHGAP9, ARHGDIB, ARHGEF1, ARHGEF15, ARHGEF17, ARHGEF25, ARHGEF40, ARHGEF6, ARID5A, ARL11, ARL15, ARRB1, ARRDC2, ARRDC5, ARSB, ASB2, ASGR2, ASPA, ASPN, ATOH8, ATP1B2,
ATP2A3, ATP8B2, AVPR1A, AVPR2, AXL, AZIN2, B3GNT9, BACE1, BATF3, BDKRB2, BEGAIN, BEST1, BGN, BHLHE22, BLK, BMP4, BMPER, BMX, BNC2, BOC, BST1, BTBD19, BTK, BTNL9, C1QB,
C1QTNF2, C1QTNF4, C1QTNF6, C1QTNF7, C1R, C1S, C3, C3AR1, C4A, C4B, C4B_2, C5AR1, C5AR2, C7, CABP1, CACNA1C, CACNA1H, CACNA2D4, CADM3, CALCRL, CALHM2, CAMK1G, CAMK4, CAPN11, CARD6,
CARD9, CASKIN2, CASP12, CASQ2, CASS4, CAV1, CBFA2T3, CBLN4, CBX7, CC2D2B, CCDC102A, CCDC184, CCDC69, CCDC8, CCDC80, CCDC85A, CCL11, CCL13, CCL15, CCL17, CCL19, CCL2, CCL21, CCL22, CCL23,
CCL8, CCM2, CCM2L, CCND2, CCND3, CCR1, CCR10, CCR7, CD14, CD163, CD180, CD1D, CD209, CD247, CD248, CD27, CD28, CD300A, CD300LB, CD300LF, CD300LG, CD33, CD36, CD37, CD3E,
CD4, CD40, CD40LG, CD48, CD5, CD52, CD53, CD6, CD68, CD7, CD74, CD79B, CD81, CD86, CD99L2, CDA, CDC42EP3, CDH11, CDH13, CDH5, CDH6, CDK15, CEACAM3, CEACAM4, CEBPE,
CEP112, CERCAM, CERKL, CFD, CFI, CFP, CH25H, CHRDL2, CHST1, CHST11, CHST12, CHST15, CHST2, CHST7, CHSY3, CIITA, CILP, CLDN11, CLDN5, CLEC10A, CLEC11A, CLEC14A, CLEC1A, CLEC3B, CLEC4A,
CLEC4F, CLEC4G, CLEC9A, CLMP, CMA1, CMKLR1, CMTM3, CMTM5, CNN1, CNN2, CNPY4, CNTN4, CNTNAP1, COL13A1, COL14A1, COL15A1, COL16A1, COL1A2, COL23A1, COL3A1, COL4A1, COL4A2, COL5A1, COL5A2, COL5A3,
COL6A1, COL6A2, COL6A3, COL8A1, COL8A2, COPZ2, CORO1A, CORO2B, CORO7, COX4I2, COX7A1, COXFA4L2, CPA3, CPED1, CPNE2, CPQ, CPXM1, CPXM2, CPZ, CR1, CR1L, CRHBP, CRIP2, CRISPLD2, CRLF1,
CRMP1, CRTC3, CRYBB1, CSDC2, CSF1, CSF1R, CSF2RA, CSF3R, CSGALNACT1, CSMD2, CSPG4, CSRNP1, CSRP1, CST7, CTIF, CTSG, CTSK, CTSZ, CX3CL1, CX3CR1, CXCL12, CXCR3, CYB5R3, CYBB, CYBRD1,
CYP21A1P, CYP21A2, CYP46A1, CYP4F22, CYRIA, CYS1, CYSLTR1, CYSLTR2, CYTH3, CYTH4, CYTIP, CYTL1, CYYR1, DAAM2, DAB2, DACT1, DACT3, DAPK3, DCLK2, DCLK3, DCN, DDR2, DENND2A, DENND2B, DENND3,
DENND5A, DES, DIO2, DIO3, DISC1, DKK2, DKK3, DLC1, DLG4, DLL1, DLL4, DNAJB5, DNASE1L3, DNM3, DOCK10, DOCK2, DOCK6, DOCK8, DOK1, DOK2, DOK3, DOK5, DOK6, DPEP1, DPEP2,
DPT, DPYSL2, DPYSL3, DTX1, DUSP1, DUSP6, DUSP7, DYNLT5, DYSF, DZIP1L, EBF1, EBF2, EBF3, EBF4, EBI3, ECE1, ECM1, ECM2, ECSCR, EDIL3, EDNRA, EDNRB, EFEMP2, EFNB1, EGFL7,
EGFLAM, EGR2, EGR3, EHBP1L1, EHD1, EHD3, EHD4, ELK3, ELL, ELMO1, ELN, EMCN, EML1, EML3, EMP1, EMP3, ENOX1, ENPEP, ENPP2, ENTPD1, EOGT, EPAS1, EPB41L3, EPHA3, ERG,
ERVFRD-1, ESAM, ESR1, ETS1, EVA1B, EVI2A, EVI2B, EVL, EXOC3L1, EXOC3L2, EXTL1, F10, F13A1, F2R, F2RL2, F2RL3, FABP4, FAM107A, FAM110D, FAM124B, FAM131B, FAM13C, FAM20A, FAM219A, FAM228A,
FAM43A, FAM43B, FAM78A, FAP, FAT4, FBLIM1, FBLN1, FBLN2, FBLN5, FBN1, FBXL7, FCER1A, FCER1G, FCER2, FCGR2A, FCGR2B, FCGR2C, FCGR3A, FCGR3B, FCGRT, FCHSD2, FCMR, FCN1, FCN2, FCRL6,
FERMT2, FERMT3, FES, FEZ1, FGD2, FGD3, FGD5, FGF1, FGF10, FGF14, FGF18, FGF2, FGF7, FGL2, FGR, FHL1, FHL5, FHOD1, FIBIN, FILIP1, FJX1, FKBP7, FLI1, FLT1, FLT3,
FLT3LG, FLT4, FMNL1, FMNL3, FMO1, FMO2, FMO3, FN1, FNBP1, FNDC1, FOLR2, FOLR3, FOXF1, FOXF2, FOXI2, FPR1, FPR2, FPR3, FREM1, FRMD4A, FRMD6, FRZB, FSCN1, FSTL1, FSTL3,
FUT7, FXYD1, FXYD6, FXYD6P3, FYN, FZD2, G0S2, GAB3, GABRD, GAL3ST4, GALNT15, GALNT16, GALNT18, GAP43, GAPT, GAS1, GAS6, GAS7, GATA2, GBGT1, GDF3, GDF7, GDPD5, GEM, GFPT2,
GFRA1, GFRA2, GGT5, GHR, GIMAP1, GIMAP4, GIMAP5, GIMAP6, GIMAP7, GIMAP8, GIT2, GJA4, GJA5, GJC1, GJC2, GJD3, GLI1, GLI2, GLI3, GLIPR1, GLIS1, GLIS2, GLT8D2, GMFG, GNA14,
GNAI2, GNAO1, GNG11, GNG2, GNG7, GNGT2, GP5, GPAT2, GPBAR1, GPC6, GPIHBP1, GPR132, GPR146, GPR162, GPR176, GPR183, GPR20, GPR21, GPR34, GPR4, GPR55, GPR65, GPR68, GPR85, GPR88,
GPRASP1, GPSM3, GPX3, GRAP, GRAP2, GRAPL, GRIA1, GRIK3, GRIP2, GSN, GUCY1A2, GYPA, GYPB, GYPC, GYPE, GZMK, GZMM, HAAO, HABP4, HAND2, HAS2, HAVCR2, HBEGF, HCK, HCLS1,
HCST, HDC, HECW2, HEG1, HEPH, HHEX, HHIPL1, HIC1, HIGD1B, HLA-DMA, HLA-DOA, HLA-DRB1, HLA-DRB3, HLA-DRB4, HLA-DRB5, HLX, HMOX1, HOPX, HOXB2, HOXD8, HOXD9, HPGDS, HRC, HRH1, HRH2,
HS3ST3A1, HS3ST3B1, HSD11B1, HSPA12B, HSPB2, HSPB6, HSPB7, HSPG2, HTR1F, HTR2A, HTR2B, HTR7, HTRA1, HTRA3, HVCN1, HYAL2, ICAM2, ID3, IFFO1, IFITM2, IFITM3, IGDCC4, IGF2, IGFBP3, IGFBP4,
IGFBP5, IGFBP6, IGFBP7, IGSF21, IHO1, IKZF1, IL10, IL10RA, IL12RB1, IL16, IL17B, IL18BP, IL1R1, IL21R, IL2RB, IL33, IL33R, IL34, IL3RA, IL4R, IL7R, INAFM1, INHBA, INMT, INPP5D,
IQSEC1, IQSEC3, IRAG2, IRAK3, ISLR, ISLR2, ISM1, ITGA1, ITGA10, ITGA11, ITGA4, ITGA5, ITGA7, ITGA8, ITGAL, ITGAM, ITGAX, ITGB2, ITGB3, ITGBL1, ITIH3, ITIH5, ITM2A, ITPKB, ITPRIP,
JAG2, JAK1, JAK3, JAM2, JAM3, JAZF1, JDP2, JPH2, JPH4, KCNA3, KCNA5, KCNA6, KCNAB1, KCNAB2, KCNC4, KCND1, KCNE4, KCNJ2, KCNJ8, KCNMA1, KCNMB1, KCNN3, KCNS2, KCTD10, KCTD11,
KCTD12, KCTD17, KDR, KIAA0513, KIAA1614, KIAA1755, KIF17, KIF26A, KIFC3, KL, KLF2, KLF9, KLHDC8A, KLHDC8B, KLHL30, KLHL33, KLHL4, KLHL6, KLRB1, L1TD1, LAIR1, LAIR2, LAMA2, LAMA4, LAMB2,
LAMC3, LAMP5, LAPTM5, LAT, LATS2, LAYN, LCAT, LCN6, LCP2, LDB2, LDB3, LDLRAD2, LDLRAD4, LEF1, LEFTY2, LEPR, LGALS1, LGALS12, LGI2, LGI4, LHFPL2, LHX6, LILRA1, LILRA2, LILRA3,
LILRA4, LILRA5, LILRA6, LILRB1, LILRB2, LILRB5, LIMD2, LIMS2, LINGO1, LIPE, LIX1L, LMCD1, LMO2, LMOD1, LOXL1, LOXL2, LOXL3, LPAR4, LPAR6, LPL, LPXN, LRCH2, LRFN5, LRP1, LRRC10B,
LRRC17, LRRC25, LRRC32, LRRC4, LRRC4B, LRRC4C, LRRC55, LRRC8C, LRRN3, LRRN4CL, LRRTM2, LSAMP, LSP1, LST1, LTB, LTBP1, LTBP4, LTC4S, LUM, LXN, LY6H, LY86, LY9, LY96, LYL1,
LYVE1, LZTS1, MAB21L1, MAF, MAGEL2, MAMDC2, MAN1C1, MAN2B1, MAP1B, MAP3K12, MAP3K3, MAP3K6, MAP3K7CL, MAP6, MAP7D1, MAPK11, MARCHF2, MARVELD1, MATK, MATN2, MATN3, MCAM, MCC, MCTP1, MDGA1,
MEDAG, MEF2A, MEF2C, MEF2D, MEFV, MEIS1, MEIS3, MEIS3P1, MEIS3P2, MEOX1, MEOX2, MFAP2, MFAP4, MFAP5, MFNG, MFRP, MGARP, MGAT3, MGP, MICAL2, MIER2, MILR1, MMP14, MMP16, MMP17,
MMP2, MMP23B, MMP28, MMRN1, MMRN2, MN1, MNDA, MOB2, MOB3A, MOB3C, MOXD1, MPEG1, MPRIP, MRC2, MRGPRF, MS4A7, MSC, MSN, MSR1, MSX1, MUSTN1, MXRA8, MYADM, MYCT1, MYL3,
MYL4, MYL9, MYO1C, MYO1F, MYOC, MYOM1, MYOZ3, NAALADL1, NACAD, NALCN, NALF1, NAP1L3, NAV1, NCF1, NCF1B, NCF1C, NCF2, NCF4, NCKAP1L, NCKAP5L, NDN, NDNF, NDST1, NEGR1, NES,
NEURL1B, NEXN, NFAM1, NFASC, NFATC1, NFATC4, NGF, NGFR, NHERF2, NHLRC4, NHSL2, NID1, NID2, NINJ1, NKAPL, NKD2, NKG7, NLGN2, NLGN4X, NLGN4Y, NLRC3, NLRC4, NME8, NMUR1, NNMT,
NOD1, NOG, NOSTRIN, NOTCH4, NOVA2, NOX4, NPR1, NPTX2, NR2F1, NR2F2, NRGN, NRIP2, NRN1, NRP1, NRROS, NRXN2, NTM, NTRK2, NTRK3, NXPH3, OAF, OAZ2, OGN, OLFML1, OLFML2A,
OLFML2B, OLFML3, OMD, OSCAR, OTOA, P2RX1, P2RY12, P2RY13, P2RY14, P2RY6, P3H1, P3H3, P4HA3, PABPC5, PALD1, PALM, PALM2AKAP2, PAMR1, PAPLN, PARM1, PARVG, PBXIP1, PCDH12, PCDH18, PCDHB15,
PCDHB4, PCDHGA9, PCDHGB6, PCDHGB7, PCED1B, PCOLCE, PDCD1LG2, PDE1A, PDE1B, PDE1C, PDE4A, PDE4B, PDE5A, PDE7B, PDGFB, PDGFD, PDGFRA, PDGFRB, PDLIM3, PDLIM4, PDLIM7, PDPN, PDZRN4, PEAR1, PEG3,
PER1, PGF, PGM5, PGR, PHC2, PHKG1, PHLDB1, PI16, PID1, PIK3CD, PIK3CG, PIK3R5, PIK3R6, PILRB, PINK1, PIP4K2A, PIP5K1C, PKD2, PKIG, PKN3, PKNOX2, PLA2G5, PLAC9, PLAT, PLB1,
PLCB2, PLCL1, PLCL2, PLCXD3, PLD4, PLEK, PLEKHA4, PLEKHG1, PLEKHG2, PLEKHM2, PLEKHO1, PLEKHO2, PLK2, PLK3, PLN, PLSCR3, PLSCR4, PLVAP, PLXDC1, PLXNA2, PLXNA4, PLXND1, PML, PMP22, PODN,
PODXL, POMC, POPDC2, POSTN, POU2F2, PPM1F, PPM1M, PPP1R12B, PPP1R12C, PPP1R14A, PPP1R16B, PPP1R9B, PPP2R5B, PPP3CC, PRAF2, PRAM1, PRCD, PRDM1, PRDM6, PRDM8, PRELP, PREX2, PRF1, PRG4, PRICKLE1,
PRICKLE2, PRKCB, PRKG1, PRND, PROCR, PRPH2, PRR16, PRR29, PRR5L, PRRG3, PRRT1, PRRX1, PRRX2, PRSS35, PRX, PSTPIP1, PTCH2, PTGDS, PTGER1, PTGER3, PTGIR, PTGIS, PTGS1, PTH1R, PTHLH,
PTPN5, PTPN7, PTPRB, PTPRC, PTPRCAP, PTPRM, PURG, PXDC1, PYGM, PYHIN1, RAB31, RAB33A, RAB3C, RAB3IL1, RADIL, RAI2, RAMP2, RAMP3, RAPGEF1, RAPGEF3, RAPGEF4, RARA, RASA3, RASA4, RASA4B,
RASAL3, RASD2, RASGRP2, RASGRP3, RASGRP4, RASIP1, RASL10A, RASL12, RASSF2, RASSF4, RASSF5, RBMS2, RBMS3, RBPMS, RCAN1, RCBTB2, RCN3, RCVRN, RECK, RELL1, REM1, RERG, RERGL, RFTN1, RFTN2,
RGL1, RGMA, RGS13, RGS18, RGS19, RGS9, RHOB, RHOBTB2, RHOG, RILPL2, RNASE1, RNASE6, RNF122, RNF166, ROBO1, ROBO2, ROBO4, ROR2, RPS6KA2, RRAD, RRAS, RSPO1, RSPO3, RUNDC3B, RUNX1T1,
RUSC2, S100A3, S100Z, S1PR1, S1PR3, S1PR4, S1PR5, SAMD11, SAMD14, SAMD3, SAMSN1, SASH3, SCARA3, SCARF1, SCARF2, SCIMP, SCN1B, SCN2B, SCN4B, SCN7A, SCRG1, SCUBE1, SCUBE2, SDC3, SEC14L1,
SELE, SELP, SELPLG, SEMA3F, SEMA3G, SEMA4C, SEMA5A, SEMA5B, SEMA6B, SEMA6C, SEMA6D, SEMA7A, SERPINE1, SERPINF1, SERPING1, SFRP1, SFRP2, SFXN3, SGCA, SGCD, SGIP1, SH2B3, SH2D3C, SH3BP5, SH3PXD2A,
SH3RF3, SH3TC1, SHANK1, SHC1, SHE, SHROOM4, SIGLEC1, SIGLEC10, SIGLEC11, SIGLEC14, SIGLEC16, SIGLEC24P, SIGLEC5, SIGLEC6, SIGLECL1, SIPA1, SIT1, SKI, SLAMF1, SLAMF6, SLC10A6, SLC12A4, SLC12A5, SLC15A3, SLC17A7,
SLC1A7, SLC24A3, SLC24A4, SLC2A14, SLC2A3, SLC2A6, SLC37A2, SLC39A13, SLC45A1, SLC6A1, SLC7A7, SLC8A1, SLC8A3, SLC9A9, SLCO1C1, SLCO2A1, SLCO2B1, SLCO3A1, SLIT2, SLIT3, SMAD6, SMAD7, SMAP2, SMARCD3, SMIM10L1,
SMIM3, SMOC2, SMTN, SNAI2, SNAI3, SNCAIP, SNED1, SNPH, SNX20, SOD3, SORBS3, SORCS2, SOX17, SOX18, SOX7, SPARC, SPARCL1, SPI1, SPN, SPNS2, SPOCK2, SPRED1, SPRY4, SPSB1, SRGN,
SRL, SRPX, SRPX2, SSC5D, SSTR2, ST3GAL2, ST6GALNAC3, ST6GALNAC4, ST6GALNAC6, ST8SIA4, STAB1, STARD8, STAT4, STAT5A, STAT5B, STEAP4, STING1, STK32B, STMN2, STOM, STX11, SULF1, SULF2, SUSD2, SUSD6,
SV2A, SWAP70, SYDE1, SYN1, SYN3, SYNC, SYNDIG1, SYNE3, SYNM, SYNPO, SYNPO2, SYPL2, SYT11, SYT15, SYT15B, TACR1, TAGLN, TAL1, TAMALIN, TAX1BP3, TBC1D10C, TBKBP1, TBX2, TBXA2R, TBXAS1,
TCF15, TCF21, TCF4, TCF7L1, TCN2, TECPR2, TENM4, TESPA1, TFEB, TFPI, TGFB1I1, TGFB3, TGFBI, TGFBR2, TGM2, THBD, THBS1, THBS2, THBS4, THEMIS2, THSD1, THSD7B, TICAM2, TIE1, TIMP1,
TIMP2, TIMP3, TIMP4, TINAGL1, TIPE1, TIPE2, TIPE3, TLL1, TLR4, TLR9, TM6SF1, TMC8, TMCC2, TMEM109, TMEM119, TMEM121, TMEM130, TMEM132C, TMEM132E, TMEM184B, TMEM200A, TMEM200C, TMEM204, TMEM233, TMEM240,
TMEM47, TMEM59L, TMEM71, TMEM86A, TMEM88, TMEM91, TMOD2, TMTC1, TNC, TNFRSF13B, TNFRSF1B, TNFRSF4, TNFRSF8, TNFSF12, TNFSF12-TNFSF13, TNFSF8, TNN, TNS2, TOR4A, TOX2, TPM2, TPSAB1, TPSB2, TRAF1, TRAF3IP3,
TRANK1, TREM2, TREML1, TRIL, TRPC4, TSPAN18, TSPAN2, TSPAN32, TSPAN4, TTC28, TUBB6, TWIST2, UACA, UBE2QL1, UBTD1, UNC5B, UNC5C, USHBP1, VAMP5, VASH1, VASN, VAT1L, VAV1, VCAM1, VCAN,
VCL, VEGFC, VIM, VIP, VMO1, VSIG4, VSTM4, VTN, VWA1, VWF, WBP1L, WDFY4, WDR81, WDR86, WFDC1, WIPF1, WNT9B, WSCD1, WSCD2, WTIP, XPNPEP2, XYLT1, YPEL4, ZAP70, ZBTB4,
ZBTB46, ZBTB47, ZCCHC24, ZDHHC14, ZEB1, ZFP36, ZFPM2, ZMIZ1, ZNF362, ZNF366, ZNF423, ZNF467, ZNF469, ZNF521, ZNF831, ZYX

Gene list: PMC8021191-pone.0249558.s006.xlsx-Cluster comparison-ENG UP
Study: PMC8021191
